ZBED5 (zinc finger BED-type containing 5)
Homo sapiens, ChEA3 tissue library, upper GI

Content: genes co-expressed with the factor in samples of this tissue

Co-expressed genes (300):
RP1-199J3.5, HACD1, RP11-511H9.3, RP4-581O6.1, AC010646.3, MTND2P8, AC093106.4, RP5-890O15.3, HOXB8, RP11-529A4.7, AC093698.1, CTD-2287O16.1, WDR93, FAM197Y9, SEC14L5, ZNF831, RAB38, IFT81, LRRC37BP1, RP11-529H20.3, GPRASP3, ZNF728, RUFY2, MUTYH, BRMS1L,
RP11-175B9.2, USP50, ADAMTS2, CCBE1, NUP42, ANKLE1, SNX31, PIF1, ARHGAP22, RP11-177B4.1, UBE2J2, RP11-302F12.1, MOK, AC006548.19, CBX1, AC009362.2, AC079250.1, RPL34P31, SUCLG1, WDR41, CFAP206, RP11-551L14.4, COX7A2, MRPS31P4, ARHGEF39,
LINC02898, CTD-2311M21.2, EVL, GFRAL, FOXD4L5, RP11-763B22.3, DMBX1, MAP1LC3C, ZKSCAN1, CUEDC2, RGPD5, DENND2A, PRKACB, SIGLEC15, DDHD2, CEP126, NPAS4, RPL23AP89, BBS10, FAM47E, TIMM8AP1, TMIGD1, HELT, RP11-366M4.15, PARP6,
UCN3, JTBP1, SAP30, TMEM219, MAPRE2, DNAI4, BP-2168N6.3, CEP63, ZNF493, AC019129.1, SNX6, HINT1P1, SNURF, GLUD1P3, RP11-603J24.7, TMEM231, SLC25A42, ZNF20, TSEN15P1, GAS2L3, TRIM72, TTR, EFHC1, TRPC4, RPS20P5,
WSB1, XPA, TMEM232, TRAF3IP3, DNAH7, RPL21P66, SLC36A2, DNAH9, RP11-170N16.1, SNF8, FYTTD1, GNE, SLC9D1, CLUHP4, CTC-425K20.1, CERKL, ZBTB17, ANXA13, HSD17B1, ZMAT1, RPS23P10, LINC00674, SLC38A8, IGFBPL1, ANGEL2,
RP11-211A18.1, EFCAB6, HMGN3, ESRRAP2, DRC12, OLA1P3, RPL12P25, PAQR6, TSPAN3, AKAP9, NUF2, CTA-242H14.1, LEPROT, SANBR, RPL19P18, PPP1R2P4, NEUROD1, CLSPN, DNAAF1, RGPD2, CFAP47, ACSL1, THAP2, CCL19, RSPH10B,
VASH2, CIB4, NDUFA6, DTL, ZMYM1, CYP2B6, C12orf42, AC005480.1, HMG20B, TMEM174, PTN, RPL34P33, NPM1P52, SLC35D4, KATNBL1P6, DPY30, RP11-481N16.1, METTL23, RP11-382A20.3, RP11-21M7.2, RP11-229A12.2, LRRCC1, CIMIP2A, GGNBP2, HNRNPA1P76,
HSPE1P25, TMEM190, WFDC1, BEST4, ZNF859P, LDLRAD1, ANGPT4, ZFP90, AC026348.1, PTPRA, KIAA0825, DEPP1, TLE1, CFAP91, HEPACAM2, ST3GAL6, C16orf86, MS4A8, RP11-175P19.2, SNAI2, RPGRIP1L, MTND6P22, RNASE4, UBE2Q2P2, NCBP3,
STOX2, ADGRL4, PDSS2, RPL17P41, TCF4, ELP2, RP1-228H13.1, RPL24, YAE1, PDE12, OCEL1, FBXL15, RLBP1, CYGB, RP11-19N8.2, CRYM, NEK2, BTG2, RP11-74C1.2, TAPT1, CCDC162P, AC105402.3, LRRIQ1, IKZF4, NEK5,
ADGRV1, FNDC5, RNASEH2A, C1orf105, SLC16A6P1, HNMT, ARMC12, DNAH10, CTD-2213F21.1, LRRC53, RPS27P18, TLCD3B, ZNG1F, ZC3H13, RPS26P21, RAC2, RP11-69M1.4, RNF8, EMILIN1, DNM1P34, NLRP12, PSRC1, ASGR1, AC107982.4, DBF4,
RENBP, SEPTIN14P12, ST13P21, PA2G4, CHD9, CACNB4, WNT11, NFE2L3P1, SRSF10, WBP2NL, AC108868.3, RDX, IP6K2, PDCL3P4, C1DP2, PIERCE2, OR7E104P, BBOF1, LRRC28, ABI2, DDX50P1, PRSS30P, SLC10A7, AADAC, ZNF610,
RPSAP75, RPA3, XRCC2, CCDC17, RP11-569D9.5, MAS1, TOMM7, CATSPER2, DZIP3, ATP6V0C, NME7, DPY19L4, UTP11, NLRP5, CT45A11P, RPS12P2, RP11-1264N5.1, NKX2-2, CCDC25, RP11-340E6.1, INSM1, GPR18, SAPCD1, HMGA2, UTP3
